PET complex (GO:1990923)
Homo sapiens, miEAA, GO Annotations indirect mature

microRNAs (32):
- hsa-miR-106a-5p
- hsa-miR-106b-5p
- hsa-miR-1250-3p
- hsa-miR-153-5p
- hsa-miR-17-5p
- hsa-miR-20a-5p
- hsa-miR-20b-5p
- hsa-miR-3120-5p
- hsa-miR-33b-3p
- hsa-miR-3616-5p
- hsa-miR-452-3p
- hsa-miR-455-5p
- hsa-miR-4775
- hsa-miR-4795-5p
- hsa-miR-497-3p
- hsa-miR-515-3p
- hsa-miR-519d-3p
- hsa-miR-519e-3p
- hsa-miR-520g-3p
- hsa-miR-520h
- hsa-miR-526b-3p
- hsa-miR-548aa
- hsa-miR-548ap-3p
- hsa-miR-548t-3p
- hsa-miR-573
- hsa-miR-590-3p
- hsa-miR-6072
- hsa-miR-6888-3p
- hsa-miR-6891-3p
- hsa-miR-8485
- hsa-miR-93-3p
- hsa-miR-93-5p
